microRNA set: AGAP1
Species: Homo sapiens
Database: miEAA, miRTarBase mature

microRNAs (76):
hsa-miR-1233-5p hsa-miR-6778-5p hsa-miR-29b-3p hsa-miR-6080 hsa-miR-6804-5p hsa-miR-30b-3p hsa-miR-4770 hsa-miR-143-3p hsa-miR-6849-5p hsa-miR-4643 hsa-miR-4638-5p hsa-miR-4278 hsa-miR-548z hsa-miR-3065-3p hsa-miR-6088 hsa-miR-1225-3p hsa-miR-5004-3p hsa-miR-3167 hsa-miR-6077 hsa-miR-629-5p hsa-miR-548h-3p hsa-miR-548bb-3p hsa-miR-1290 hsa-miR-3648 hsa-miR-548as-3p
hsa-miR-8078 hsa-miR-4441 hsa-miR-6869-3p hsa-miR-6799-5p hsa-miR-1273h-5p hsa-miR-642b-5p hsa-miR-6780a-5p hsa-miR-7113-5p hsa-miR-181d-3p hsa-miR-5193 hsa-miR-211-5p hsa-miR-6779-5p hsa-miR-3681-5p hsa-miR-324-5p hsa-miR-498-5p hsa-miR-466 hsa-miR-29c-3p hsa-miR-548ac hsa-miR-6760-5p hsa-miR-4738-3p hsa-miR-6789-5p hsa-miR-4688 hsa-miR-2909 hsa-miR-486-3p hsa-miR-29a-3p
hsa-miR-4672 hsa-miR-4755-5p hsa-miR-6754-5p hsa-miR-122b-3p hsa-miR-6813-5p hsa-miR-204-5p hsa-miR-4733-3p hsa-miR-5006-3p hsa-miR-6824-5p hsa-miR-876-5p hsa-miR-3689a-3p hsa-miR-6873-5p hsa-miR-221-3p hsa-miR-4270 hsa-miR-3689b-3p hsa-miR-7106-5p hsa-miR-3941 hsa-miR-6753-5p hsa-miR-3689c hsa-miR-4789-3p hsa-miR-548d-3p hsa-miR-6085 hsa-miR-21-3p hsa-miR-6743-5p hsa-miR-5584-5p
hsa-miR-4798-3p
